GO term: cellular response to iron(III) ion
Species: Mus musculus
Database: Gene Ontology annotations
Description: Any process that results in a change in state or activity of a cell (in terms of movement, secretion, enzyme production, gene expression, etc.) as a result of an iron(III) ion stimulus.
Identifier: GO:0071283
Synonyms: cellular response to iron(III)
Parent terms: is a response to iron(III) ion; is a cellular response to iron ion
Aspect: biological process
Evidence codes: IEA electronic annotation; IMP mutant phenotype; ISO sequence orthology

Genes annotated directly (3):
- B2m (beta-2 microglobulin): acts upstream of or within, IMP PMID:9531620
- Ccnb1 (cyclin B1): involved in, IEA
- Ireb2 (iron responsive element binding protein 2): involved in, ISO
